Disease: hereditary sensory and autonomic neuropathy type 2A
Species: Xenopus laevis
Database: Alliance of Genome Resources disease annotations
Description: A hereditary sensory and autonomic neuropathy type 2 characterized by progressive sensory neuropathy with onset in childhood that has material basis in homozygous or compound heterozygous mutation in the HSN2 isoform of the WNK1 gene on chromosome 12p13.
Identifier: DOID:0070155
Synonyms: acroosteolysis, Giaccai type; hereditary sensory and autonomic neuropathy, type IIA; hereditary sensory neuropathy, type IIA; HSAN2A; HSAN IIA; HSN2A
Parent terms: is a hereditary sensory and autonomic neuropathy type 2
Evidence codes: IEA electronic annotation

Associated genes (2):
- wnk1.L (WNK lysine deficient protein kinase 1 L homeolog): implicated via orthology, IEA based on WNK1 (Hsa)
- wnk1.S (WNK lysine deficient protein kinase 1 S homeolog): implicated via orthology, IEA based on WNK1 (Hsa)
